Organism: Homo sapiens
Source: Harmonizome dataset GO Biological Process Annotations 2023
Set type: biological process
Association: gene-biological process associations from curated gene annotations
Measurement: association by literature curation

Genes (9):
- NF1 (neurofibromin 1)
- HES5 (hes family bHLH transcription factor 5)
- F2 (coagulation factor II, thrombin)
- NOG (noggin)
- TMEM98 (transmembrane protein 98)
- HES1 (hes family bHLH transcription factor 1)
- NOTCH1 (notch receptor 1)
- DAAM2 (dishevelled associated activator of morphogenesis 2)
- DRD3 (dopamine receptor D3)

Set: negative regulation of glial cell differentiation
Any process that stops, prevents, or reduces the frequency, rate or extent of glia cell differentiation. (Gene Ontology, GO_0045686)
Link: http://amigo.geneontology.org/amigo/term/GO_0045686
